Disease: Acute anterior uveitis
Species: Homo sapiens
Database: DisGeNET, all sources
UMLS: C0701807
Class: Disease or Syndrome

Score below 0.1, mostly text-mined (90):
- HLA-B (major histocompatibility complex, class I, B)
- PSMB9 (proteasome 20S subunit beta 9)
- CCL2 (C-C motif chemokine ligand 2)
- CRP (C-reactive protein)
- CFH (complement factor H)
- PTPN22 (protein tyrosine phosphatase non-receptor type 22)
- HLA-DRB1 (major histocompatibility complex, class II, DR beta 1)
- IL1B (interleukin 1 beta)
- IL17A (interleukin 17A)
- SERPINA1 (serpin family A member 1)
- S100A8 (S100 calcium binding protein A8)
- TLR2 (toll like receptor 2)
- TLR4 (toll like receptor 4)
- TNF (tumor necrosis factor)
- MIR146A (microRNA 146a)
- GEM (GTP binding protein overexpressed in skeletal muscle)
- HLA-A (major histocompatibility complex, class I, A)
- CFI (complement factor I)
- IL2RA (interleukin 2 receptor subunit alpha)
- KIR3DL1 (killer cell immunoglobulin like receptor, three Ig domains and long cytoplasmic tail 1)
- ERAP1 (endoplasmic reticulum aminopeptidase 1)
- ANTXR2 (ANTXR cell adhesion molecule 2)
- RBM45 (RNA binding motif protein 45)
- MICA (MHC class I polypeptide-related sequence A)
- CFB (complement factor B)
- SERPING1 (serpin family G member 1)
- C4A (complement C4A (Chido/Rodgers blood group))
- C4B (complement C4B (Chido/Rodgers blood group))
- C5 (complement C5)
- RUNX3 (RUNX family transcription factor 3)
- CD59 (CD59 molecule (CD59 blood group))
- CSF2 (colony stimulating factor 2)
- CTLA4 (cytotoxic T-lymphocyte associated protein 4)
- CYP24A1 (cytochrome P450 family 24 subfamily A member 1)
- CYP27B1 (cytochrome P450 family 27 subfamily B member 1)
- FOXO1 (forkhead box O1)
- FLNB (filamin B)
- GATA3 (GATA binding protein 3)
- GHRH (growth hormone releasing hormone)
- CFHR2 (complement factor H related 2)
- HNRNPH3 (heterogeneous nuclear ribonucleoprotein H3)
- IL1RAP (interleukin 1 receptor accessory protein)
- IL2 (interleukin 2)
- IL6 (interleukin 6)
- CXCL8 (C-X-C motif chemokine ligand 8)
- IL10 (interleukin 10)
- IRF5 (interferon regulatory factor 5)
- CD46 (CD46 molecule)
- MYD88 (MYD88 innate immune signal transduction adaptor)
- NFKB1 (nuclear factor kappa B subunit 1)
- PLXNA2 (plexin A2)
- SAA1 (serum amyloid A1)
- SAA2 (serum amyloid A2)
- CCL5 (C-C motif chemokine ligand 5)
- SOAT1 (sterol O-acyltransferase 1)
- SOD2 (superoxide dismutase 2)
- STAT4 (signal transducer and activator of transcription 4)
- TRBV20OR9-2 (T cell receptor beta variable 20/OR9-2 (non-functional))
- TGFB2 (transforming growth factor beta 2)
- TRAF5 (TNF receptor associated factor 5)
- ZNF154 (zinc finger protein 154)
- USO1 (USO1 vesicle transport factor)
- PCLAF (PCNA clamp associated factor)
- TNFSF15 (TNF superfamily member 15)
- NXF1 (nuclear RNA export factor 1)
- BTG3 (BTG anti-proliferation factor 3)
- SEC14L2 (SEC14 like lipid binding 2)
- PRPF31 (pre-mRNA processing factor 31)
- ACAD8 (acyl-CoA dehydrogenase family member 8)
- IL37 (interleukin 37)
- IL22 (interleukin 22)
- IL17D (interleukin 17D)
- PELI1 (pellino E3 ubiquitin protein ligase 1)
- ERAP2 (endoplasmic reticulum aminopeptidase 2)
- MPIG6B (megakaryocyte and platelet inhibitory receptor G6b)
- BLTP1 (bridge-like lipid transfer protein family member 1)
- IL38 (interleukin 38)
- PRDM6 (PR/SET domain 6)
- IL17F (interleukin 17F)
- IL23R (interleukin 23 receptor)
- IL27 (interleukin 27)
- MIR125A (microRNA 125a)
- MIR143 (microRNA 143)
- MIR155 (microRNA 155)
- MIR182 (microRNA 182)
- MIR205 (microRNA 205)
- MIR23A (microRNA 23a)
- MIR301A (microRNA 301a)
- MIR9-3 (microRNA 9-3)
- C4B_2 (complement component 4B (Chido/Rodgers blood group), copy 2)
